Organism: Aspergillus nidulans FGSC A4
Source: Gene Ontology annotations
Aspect: molecular function
Evidence codes: IEA electronic annotation

Genes annotated directly (1):
- ANIA_02854 (putative forkhead transcription factor Fkh1/2): enables, IEA

Further genes annotated to more specific terms (217):
abaA, abp2, ace1, ace2, acuK, acuM, amdX, ANIA_00202, ANIA_00228, ANIA_00333, ANIA_00360, ANIA_00486, ANIA_00680, ANIA_00802, ANIA_00816, ANIA_00825, ANIA_00872, ANIA_00885, ANIA_01028, ANIA_01114, ANIA_01207, ANIA_01254, ANIA_01265, ANIA_01298, ANIA_01494,
ANIA_01518, ANIA_01599, ANIA_01641, ANIA_01649, ANIA_01812, ANIA_01820, ANIA_01829, ANIA_01842, ANIA_01924, ANIA_01962, ANIA_01997, ANIA_02009, ANIA_02020, ANIA_02270, ANIA_02278, ANIA_02296, ANIA_02491, ANIA_02553, ANIA_02652, ANIA_02718, ANIA_02811, ANIA_02847, ANIA_02905, ANIA_02933, ANIA_02956,
ANIA_02957, ANIA_03050, ANIA_03075, ANIA_03116, ANIA_03154, ANIA_03217, ANIA_03269, ANIA_03300, ANIA_03369, ANIA_03502, ANIA_03533, ANIA_03549, ANIA_03637, ANIA_03667, ANIA_03693, ANIA_03761, ANIA_03868, ANIA_03944, ANIA_04013, ANIA_04263, ANIA_04343, ANIA_04361, ANIA_04365, ANIA_04486, ANIA_04521,
ANIA_04527, ANIA_04618, ANIA_04720, ANIA_04744, ANIA_04785, ANIA_04861, ANIA_04878, ANIA_04900, ANIA_04949, ANIA_04959, ANIA_05003, ANIA_05070, ANIA_05115, ANIA_05118, ANIA_05218, ANIA_05259, ANIA_05279, ANIA_05390, ANIA_05405, ANIA_05412, ANIA_05420, ANIA_05431, ANIA_05476, ANIA_05583, ANIA_05659,
ANIA_05676, ANIA_05691, ANIA_05775, ANIA_05870, ANIA_05892, ANIA_05921, ANIA_05924, ANIA_05966, ANIA_05992, ANIA_06070, ANIA_06221, ANIA_06295, ANIA_06392, ANIA_06396, ANIA_06430, ANIA_06446, ANIA_06503, ANIA_06575, ANIA_06684, ANIA_06706, ANIA_06715, ANIA_06733, ANIA_06759, ANIA_06790, ANIA_06832,
ANIA_06837, ANIA_06998, ANIA_07118, ANIA_07170, ANIA_07190, ANIA_07332, ANIA_07580, ANIA_07596, ANIA_07609, ANIA_07661, ANIA_07723, ANIA_07994, ANIA_08035, ANIA_08088, ANIA_08092, ANIA_08111, ANIA_08129, ANIA_08271, ANIA_08357, ANIA_08377, ANIA_08391, ANIA_08431, ANIA_08469, ANIA_08643, ANIA_08663,
ANIA_08735, ANIA_08753, ANIA_08772, ANIA_08778, ANIA_08858, ANIA_08916, ANIA_08938, ANIA_09047, ANIA_09141, ANIA_09147, ANIA_09293, ANIA_09328, ANIA_09395, ANIA_09399, ANIA_09538, ANIA_10059, ANIA_10072, ANIA_10132, ANIA_10262, ANIA_10300, ANIA_10334, ANIA_10497, ANIA_10501, ANIA_10543, ANIA_10679,
ANIA_10755, ANIA_11003, ANIA_11112, ANIA_11118, ANIA_11212, ANIA_11793, apdR, areA, asqA, atfA, atfB, basR, brlA, clf1, cpcA, creA, crzA, flbB, flbD, hapE, hapX, hsp60, htz1, hxnR, kapC,
lreB, mac1, MAT2, napA, nctA, nctB, nsdD, rlmA, rsmA, sebA, skpA, sld2, spt4, sreA, srrA, toa2, znfA

GO term: sequence-specific double-stranded DNA binding
Binding to double-stranded DNA of a specific nucleotide composition, e.g. GC-rich DNA binding, or with a specific sequence motif or type of DNA, e.g. promotor binding or rDNA binding.
Identifier: GO:1990837
Synonyms: sequence-specific dsDNA binding
Parent terms: is a double-stranded DNA binding; is a sequence-specific DNA binding
Child terms with annotated genes: rDNA binding (5); transcription cis-regulatory region binding (192); DNA replication origin binding (19); satellite DNA binding (1); centromeric DNA binding (2)
